GO term: D-glucose transmembrane transport
Species: Gallus gallus
Database: Gene Ontology annotations
Description: The process in which D-glucose is transported across a membrane.
Identifier: GO:1904659
Synonyms: glucose transmembrane transport
Parent terms: is a hexose transmembrane transport
Child terms with annotated genes: renal D-glucose absorption (3); D-glucose import across plasma membrane (19)
Aspect: biological process
Evidence codes: IBA biological aspect of ancestor; IEA electronic annotation; ISS sequence or structural similarity; TAS traceable author statement

Genes annotated directly (6):
- A0A8V0ZCX9: involved in, IBA
- SLC2A1 (solute carrier family 2 member 1): involved in, TAS; IEA; ISS
- SLC2A12 (solute carrier family 2 member 12): involved in, IBA
- SLC2A14 (solute carrier family 2 member 14): involved in, TAS; IEA; ISS
- SLC2A2 (solute carrier family 2 member 2): involved in, TAS; IEA; ISS
- SLC2A8 (solute carrier family 2 member 8): involved in, IBA

Genes annotated directly: involved in, IEA (4):
- SLC2A9 (solute carrier family 2 member 9)
- SLC2A11 (solute carrier family 2 member 11)
- SLC45A1 (solute carrier family 45, member 1)
- SLC5A1 (solute carrier family 5 member 1)

Further genes annotated to more specific terms (12):
LOC101751878, SLC2A11L4, PDZK1IP1, LOC769554, SLC2A11L1, HNF1A, A0A8V0X5D3, ZDHHC7, SLC2A9L, SLC2A11L5, SLC2A5, LOC112530906
